# very-low-density lipoprotein particle receptor activity

Organism: Canis lupus familiaris
Source: Gene Ontology annotations
Aspect: molecular function
Evidence codes: IBA biological aspect of ancestor; IEA electronic annotation

Combining with a very-low-density lipoprotein particle and delivering the very-low-density lipoprotein into the cell via endocytosis.

Genes annotated directly (3):
- APOBR (apolipoprotein B receptor): enables, IBA; IEA
- LRP8 (LDL receptor related protein 8): enables, IEA
- VLDLR (very low density lipoprotein receptor): enables, IEA

Identifier: GO:0030229
Synonyms: very-low-density lipoprotein receptor activity; VLDL receptor
Parent terms: is a lipoprotein particle receptor activity
